Organism: Homo sapiens
Source: Probes & Drugs

Targets (4):
- HDAC10 (histone deacetylase 10): biochemical pActivity 8.12
- HDAC1 (histone deacetylase 1): biochemical pActivity 6.82
- HDAC2 (histone deacetylase 2): biochemical pActivity 6.49
- HDAC6 (histone deacetylase 6): biochemical pActivity 6.15

Compound: PD134230
